Organism: Rattus norvegicus
Source: Gene Ontology annotations
Aspect: molecular function
Evidence codes: IBA biological aspect of ancestor; IDA direct assay; IEA electronic annotation; IMP mutant phenotype; ISO sequence orthology; ISS sequence or structural similarity; TAS traceable author statement

Genes annotated directly (10):
- Slc1a3 (solute carrier family 1 member 3): enables, TAS PMID:11950769; IDA PMID:15242733; IBA; IEA; 1 more
- Slc1a6 (solute carrier family 1 member 6): enables, TAS PMID:11950769; IBA; IEA; ISO
- Slc25a13 (solute carrier family 25 member 13): enables, IBA; IEA; ISO
- Slc25a22 (solute carrier family 25 member 22): enables, IMP PMID:19584051; IBA; IEA; ISO
- Slc1a1 (solute carrier family 1 member 1): enables, IDA PMID:16128593; IBA; IEA; ISO
- Grik1 (glutamate ionotropic receptor kainate type subunit 1): enables, ISO
- Slc1a7 (solute carrier family 1 member 7): enables, IBA; IEA; ISO
- Slc17a7 (solute carrier family 17 member 7): enables, IDA PMID:19169251; IBA
- Slc1a2 (solute carrier family 1 member 2): enables, IBA; IEA; ISO
- Slc38a6 (solute carrier family 38, member 6): enables, ISS; ISO

Genes annotated directly: enables, IBA (5):
Slc17a6, Slc17a8, Slc1a5, Slc25a12, Slc25a18

Further genes annotated to more specific terms (1):
Slc7a11

GO term: L-glutamate transmembrane transporter activity
Enables the transfer of L-glutamate from one side of a membrane to the other. L-glutamate is the anion of 2-aminopentanedioic acid.
Identifier: GO:0005313
Parent terms: is a dicarboxylic acid transmembrane transporter activity; is a acidic amino acid transmembrane transporter activity; is a L-amino acid transmembrane transporter activity
Child terms with annotated genes: high-affinity L-glutamate transmembrane transporter activity (4); cystine:glutamate antiporter activity (1); L-glutamate:proton antiporter activity (2); L-glutamate uniporter activity (3)
